# DM DNA-binding domain

Organism: Homo sapiens
Source: Harmonizome dataset InterPro Predicted Protein Domain Annotations
Set type: protein domain
Association: protein-protein domain associations by sequence similarity to domain signatures
Measurement: association by computational motif search

Genes (7):
DMRT1, DMRT2, DMRT3, DMRTA1, DMRTA2, DMRTB1, DMRTC2

Link: https://www.ebi.ac.uk/interpro/entry/IPR001275
